cellular response to diacyl bacterial lipopeptide (GO:0071726)
Mus musculus, miEAA, GO Annotations indirect mature

microRNAs (11):
- mmu-miR-201-5p
- mmu-miR-669c-3p
- mmu-miR-5627-5p
- mmu-miR-362-3p
- mmu-miR-466f-3p
- mmu-miR-467f
- mmu-miR-466q
- mmu-miR-7017-5p
- mmu-miR-29a-3p
- mmu-miR-329-3p
- mmu-miR-124-3p
